Gene set: sister chromatid segregation (GO:0000819)
Species: Drosophila melanogaster
Database: FlyEnrichr library GO Biological Process 2018
Set type: genes annotated to a Gene Ontology biological process

Genes (33):
mst, ph-p, spas, glu, Cap-G, aust, gammaTub23C, pim, Cap-D2, chb, Rpn10, Zw10, Fign, Hira, RecQ5, bel, gammaTub37C, Kat60, aurB, thr, rod, Hmr, Arl8, neb, CycA,
borr, Sse, ball, barr, luna, Lhr, Klp67A, Top2
